combined immunodeficiency and megaloblastic anemia with or without hyperhomocysteinemia
Homo sapiens, Alliance of Genome Resources disease annotations

A vitamin metabolic disorder characterized by combined immunodeficiency, megaloblastic anemia, and variable additional phenotypes including hyperhomocysteinemia, hemolytic uremic syndrome, macrocytosis, epilepsy, hearing loss, retinopathy, mildly impaired intellectual development, lymphopenia involving all subsets, and low T-cell receptor excision circles that has material basis in compound heterozygous mutation in the MTHFD1 gene on chromosome 14q23.

Identifier: DOID:0070742
Synonyms: CIMAH; methylenetetrahydrofolate dehydrogenase 1 deficiency; MTHFD1 deficiency
Parent terms: is a vitamin metabolic disorder; is a autosomal recessive disease; is a combined immunodeficiency; is a megaloblastic anemia
Evidence codes: IAGP association of genotype and phenotype

Associated genes (1):
- MTHFD1 (methylenetetrahydrofolate dehydrogenase, cyclohydrolase and formyltetrahydrofolate synthetase 1): implicated, IAGP
